positive regulation of striated muscle contraction
Homo sapiens, Harmonizome dataset GO Biological Process Annotations 2025

Any process that activates or increases the frequency, rate or extent of striated muscle contraction. (Gene Ontology, GO_0045989)

Link: http://amigo.geneontology.org/amigo/term/GO:0045989
Set type: biological process
Association: gene-biological process associations from curated gene annotations
Measurement: association by literature curation

Genes (7):
ADRA1A, ATP2A1, CHGA, GSTO1, KCNQ1, NPPA, RGS2
